Organism: Homo sapiens
Source: MSigDB 2026.2.Hs, Human Phenotype Ontology

Members (8):
- CALM1 (calmodulin 1)
- CALM2 (calmodulin 2)
- CASQ2 (calsequestrin 2)
- HCN4 (hyperpolarization activated cyclic nucleotide gated potassium channel 4)
- KCNJ2 (potassium inwardly rectifying channel subfamily J member 2)
- KCNJ5 (potassium inwardly rectifying channel subfamily J member 5)
- TECRL (trans-2,3-enoyl-CoA reductase like)
- TRDN (triadin)

Gene list: HP_POLYMORPHIC_VENTRICULAR_TACHYCARDIA
Polymorphic ventricular tachycardia. A type of ventricular tachycardia that is characterized by variable QRS complexes within each lead (i.e., QRS complexes may be different from beat to beat). []
Exact source: HP:0031677
